Disease: diabetes insipidus
Species: Homo sapiens
Database: Alliance of Genome Resources disease annotations
Description: A kidney disease that is characterized by polydipsia and polyuria with a dilute urine having a specific gravity less than 1.010, hypernatremia, and dehydration.
Identifier: DOID:9409
Parent terms: is a pituitary gland disease; is a kidney disease
Child terms with annotated genes: central diabetes insipidus (1); Wolfram syndrome (3); nephrogenic diabetes insipidus (12)
Evidence codes: IAGP association of genotype and phenotype; IEA electronic annotation; IEP expression pattern

Associated genes (8):
- AQP2 (aquaporin 2): implicated via orthology, IEA based on Aqp2 (Rno)
- AVP (arginine vasopressin): implicated via orthology, IEA based on Avp (Rno) | implicated, IAGP PMID:8945633
- BGLAP (bone gamma-carboxyglutamate protein): marker, IEP PMID:9661594
- GH1 (growth hormone 1): marker, IEP PMID:6777392
- HAS2 (hyaluronan synthase 2): marker via orthology, IEA based on Has2 (Rno)
- PRPS1 (phosphoribosyl pyrophosphate synthetase 1): implicated via orthology, IEA based on PRS4 (Sce)
- PRPS1L1 (phosphoribosyl pyrophosphate synthetase 1 like 1): implicated via orthology, IEA based on PRS4 (Sce)
- PRPS2 (phosphoribosyl pyrophosphate synthetase 2): implicated via orthology, IEA based on PRS4 (Sce)

Further genes annotated to more specific terms (14):
- AQP3 (aquaporin 3 (Gill blood group))
- AVPR2 (arginine vasopressin receptor 2)
- CISD2 (CDGSH iron sulfur domain 2)
- CLCNKA (chloride voltage-gated channel Ka)
- CLCNKB (chloride voltage-gated channel Kb)
- GRN (granulin precursor)
- MT-ND1 (mitochondrially encoded NADH dehydrogenase 1)
- RNF40 (ring finger protein 40)
- SCNN1A (sodium channel epithelial 1 subunit alpha)
- SIRT1 (sirtuin 1)
- SLC4A4 (solute carrier family 4 member 4)
- STIM1 (stromal interaction molecule 1)
- UOX (urate oxidase (pseudogene))
- WFS1 (wolframin ER transmembrane glycoprotein)
